Organism: Drosophila melanogaster
Source: Alliance of Genome Resources curated wild-type expression

Genes expressed here (2):
- N (Notch): (third instar larval stage, immunohistochemistry) PMID:20495361
- dsh (dishevelled): (third instar larval stage, immunohistochemistry) PMID:20495361

Further genes annotated to more specific terms (31):
sty, Dll, Wnt6, fz3, Diap1, dally, vg, bi, nkd, hbs, aos, wg, ct, Delta, ac, pAbp, Notum, mir-ban, Ser, rho, Vang, Vajk3, sens, E(spl)m2-BFM, Sulf1,
jigr1, bbg, Pdcd4, CG6191, lft, glec

Structure: dorsal-ventral compartment boundary of imaginal disc
A compartment boundary that divides an imaginal disc into dorsal and ventral compartments.
Identifier: FBbt:00111521
Parent terms: is a compartment boundary; part of imaginal disc
Child terms with annotated genes: dorsal-ventral compartment boundary of the wing disc (30); dorsal-ventral compartment boundary of the eye disc (1); dorsal-ventral compartment boundary of the haltere disc (8)
